# Interfollicular reticular cells, Lymph node

Organism: Mus musculus
Source: singleCellBase
Tissue: Lymph node

Markers, PMID 32424359 (1):
- Ch25h (cholesterol 25-hydroxylase)

Papers: Remodeling of light and dark zone follicular dendritic cells governs germinal center responses
